Organism: Homo sapiens
Source: miEAA, miRPathDB GO Biological process mature

microRNAs (19):
hsa-miR-125a-5p, hsa-miR-126-3p, hsa-miR-127-3p, hsa-miR-140-5p, hsa-miR-155-3p, hsa-miR-181a-5p, hsa-miR-181b-5p, hsa-miR-181c-5p, hsa-miR-21-5p, hsa-miR-22-3p, hsa-miR-29b-3p, hsa-miR-29c-3p, hsa-miR-30b-5p, hsa-miR-30c-5p, hsa-miR-34a-5p, hsa-miR-378a-3p, hsa-miR-422a, hsa-miR-449a, hsa-miR-675-5p

microRNA set: histone deacetylation
